# mitochondrial tyrosyl-tRNA aminoacylation

Organism: Danio rerio
Source: Gene Ontology annotations
Aspect: biological process
Evidence codes: IBA biological aspect of ancestor; IMP mutant phenotype

The process of coupling tyrosine to tyrosyl-tRNA in a mitochondrion, catalyzed by tyrosyl-tRNA synthetase. In tRNA aminoacylation, the amino acid is first activated by linkage to AMP and then transferred to either the 2'- or the 3'-hydroxyl group of the 3'-adenosine residue of the tRNA.

Genes annotated directly (2):
- gtpbp3 (GTP binding protein 3, mitochondrial): acts upstream of or within, IMP PMID:30916346
- yars2 (tyrosyl-tRNA synthetase 2, mitochondrial): involved in, IBA

Identifier: GO:0070184
Parent terms: is a tyrosyl-tRNA aminoacylation; is a tRNA aminoacylation for mitochondrial protein translation
